# Rest (RE1-silencing transcription factor)

Organism: Rattus norvegicus
Source: TransmiR v3, literature

Repressed microRNAs (1):
- rno-mir-29c: PMID 23516428
